Organism: Homo sapiens
Source: CellMarker 2.0
Tissue: Heart
Condition: normal

Marker genes (12):
- CDH5 (cadherin 5): experiment (PMID 31028265, 31589297, 32971526, 35258704)
- CLEC14A (C-type lectin domain containing 14A): experiment (PMID 33846360)
- ENG (endoglin): experiment (PMID 31028265)
- ICAM1 (intercellular adhesion molecule 1): experiment (PMID 34647998)
- IFI27 (interferon alpha inducible protein 27): experiment (PMID 33017217)
- KDR (kinase insert domain receptor): experiment (PMID 31028265)
- KLF2 (KLF transcription factor 2): experiment (PMID 31028265)
- NOTCH4 (notch receptor 4): experiment (PMID 31028265)
- PECAM: experiment (PMID 31028265)
- PECAM1 (platelet and endothelial cell adhesion molecule 1): reported as CD31; experiment (PMID 31028265, 31589297, 32971526, 33017217, 34905515, 35467958)
- VWF (von Willebrand factor): experiment (PMID 10749731, 32971526, 33017217, 33682422, 35258704)
- α-actinin: experiment (PMID 34647998)

Cell type: Endothelial cell, Heart
Cell Ontology: CL:0000115
Papers: Immunochemical evidence for a unique GPI-anchored carbonic anhydrase isozyme in human cardiomyocytes. American journal of physiology. Heart and circulatory physiology 2000 (PMID 10749731) | Human pre-valvular endocardial cells derived from pluripotent stem cells recapitulate cardiac pathophysiological valvulogenesis. Nature communications 2019 (PMID 31028265) | Cell atlas of the foetal human heart and implications for autoimmune-mediated congenital heart block. Cardiovascular research 2019 (PMID 31589297) | Cells of the adult human heart. Nature 2020 (PMID 32971526) | Single-Cell Transcriptome Analysis Reveals Dynamic Cell Populations and Differential Gene Expression Patterns in Control and Aneurysmal Human Aortic Tissue. Circulation 2020 (PMID 33017217) | Sex-Specific Control of Human Heart Maturation by the Progesterone Receptor. Circulation 2021 (PMID 33682422) | Uncovering transcriptional dark matter via gene annotation independent single-cell RNA sequencing analysis. Nature communications 2021 (PMID 33846360) | Cardiac SARS-CoV-2 infection is associated with pro-inflammatory transcriptomic alterations within the heart. Cardiovascular research 2021 (PMID 34647998)
